Organism: Saccharomyces cerevisiae S288C
Source: Saccharomyces Genome Database phenotype annotations

Genes whose perturbation gives this phenotype (1):
- TLD1 (triglyceride-associated lipolysis regulator TLD1): overexpression, classical genetics, CAT activity is 1.61 times higher than wt cells after treatment with AmB PMID:32295440; overexpression, classical genetics, GPx activity is 1.46 times higher than wt cells after treatment with AmB PMID:32295440; overexpression, classical genetics, SOD activity is 1.41 times higher than wt cells after treatment with AmB PMID:32295440

Phenotype: protein activity: increased (amphotericin B)
Parent terms: is a protein activity: increased
